combined oxidative phosphorylation deficiency 4
Homo sapiens, Alliance of Genome Resources disease annotations

A combined oxidative phosphorylation deficiency that has material basis in homozygous or compound heterozygous mutation in the TUFM gene on chromosome 16p11.2.

Identifier: DOID:0111494
Synonyms: COMBINED OXIDATIVE PHOSPHORYLATION DEFECT TYPE 4; COXPD4; TUFM-RELATED CONDITION
Parent terms: is a autosomal recessive disease; is a combined oxidative phosphorylation deficiency
Evidence codes: IAGP association of genotype and phenotype

Associated genes (1):
- TUFM (Tu translation elongation factor, mitochondrial): implicated, IAGP
